diphosphomevalonate decarboxylase activity
Sus scrofa, Gene Ontology annotations

Catalysis of the reaction: (R)-5-diphosphomevalonate + ATP = ADP + CO2 + H+ + isopentenyl diphosphate + phosphate.

Identifier: GO:0004163
Parent terms: is a carboxy-lyase activity
Aspect: molecular function
Evidence codes: IBA biological aspect of ancestor; IEA electronic annotation

Genes annotated directly (1):
- MVD (mevalonate diphosphate decarboxylase): enables, IEA; IBA
